Organism: Homo sapiens
Source: MSigDB 2026.2.Hs, Human Phenotype Ontology

Members (77):
ABCD3 ACTA1 ADAMTS15 ALS2 ARHGAP19 BSCL2 CADM3 CAV3 CEP126 CHCHD10 CHRNA1 COMP COX18 CPLANE1 DCTN1 DYSF FBLN5 FLNC FXN GARS1 GBF1 GDAP1 GIPC1 GJB1 GNB4
GTPBP2 HARS1 HINT1 HNRNPA1 HSPB3 IDUA INF2 ITPR3 JAG1 KIF1A KLHL9 LDB3 LMNA LRP12 MARS1 MATR3 MORC2 MPV17 MPZ NEB NEFL NGLY1 NOTCH2NLC NUTM2B-AS1 PDK3
PLOD3 PMP22 PRX REEP1 RILPL1 RTN2 RYR1 SCO2 SLC12A6 SLC25A21 SLC39A13 SLC52A3 SLC5A6 SPG11 SPTLC1 SQSTM1 SVBP TFG TIA1 TIMM8A TNR TNXB TRIM2 TRPV4 UBAP2L
VCP WARS1

Set: HP_DISTAL_UPPER_LIMB_AMYOTROPHY
Distal upper limb amyotrophy. Muscular atrophy of distal arm muscles. [https://orcid.org/0000-0002-0736-9199]
Exact source: HP:0007149
